Organism: Caenorhabditis elegans
Source: WormBase phenotype annotations

Genes whose perturbation gives this phenotype (5):
- sqv-5 (Chondroitin sulfate synthase sqv-5;Hexosyltransferase): (RNAi) WBPaper00005868
- rib-1 (Exostosin-1 homolog): (allele) WBPaper00031153
- mig-22 (Chondroitin sulfate synthase mig-22): (RNAi) WBPaper00024879
- F12F6.20 (ncRNA): (allele) WBPaper00031153
- pyr-1 (Glutamine-dependent carbamoyl-phosphate synthase): (allele) WBPaper00031153

Phenotype: chondroitin biosynthesis variant
Animals exhibit variations in the chemical reactions and pathways resulting in the formation of chondroitin sulfate compared to control.
Identifier: WBPhenotype:0001697
Parent terms: is a biosynthesis variant
